# IKZF4 (IKAROS family zinc finger 4)

Organism: Homo sapiens
Source: ChEA3 tissue library, heart
Content: genes co-expressed with the factor in samples of this tissue

Co-expressed genes (300):
SRRM2, MAT2A, NOS1AP, BRPF3, C1orf226, SEC61A2, WBP11, NUCLEOLINP1, DRC2, POM121, RP11-62J1.3, CASP2, RPRD2, SAP130, GLI3, KMT2D, BTF3L4, PLAGL2, MAPK1IP1L, POM121C, NUP214, SLC5A7, MYOCD, ZBTB39, CYP2T1P,
CHAMP1, SRSF2, GNAS, ATXN2, GPR19, ARSDP1, USP42, EIF2B1, NCOA6, MASP2, FOXJ2, NKX3-1, CSRP2, RP11-501C14.7, AFF2, ZFHX2, LARP1, GATAD2B, SLC6A2, RP5-864K19.6, COLGALT2, TMEM88, AC008264.4, BRAP, TBX4,
ZNF592, AL365181.1, SP1, GPR50, HNRNPUL1, AAAS, OR7E7P, SENP1, YWHAE, DNAJC19P8, VN1R81P, BNIP3P27, GLI2, LSM14A, SRRM1, CBLN2, PIK3C2B, DCAKD, EP400, FBXL14, ARID1A, RPS12P27, RP11-153M3.1, STAU1, RNF38,
KDM6B, FOLR1, PHF12, YTHDF1, THPO, DADB-127H9.10, LYPD6, ATP6V0A2, NTRK1, CTCF, GDF11, CRLS1, SIAH3, TFG, BCL9, DCLRE1B, SLC6A16, NRP2, PHACTR4, CSRNP2, KLF3P1, RP11-175P13.3, PSTK, RPS3AP43, LSM12P1,
FERMT1, ANAPC7, ARHGAP44, WNT1, CPSF7, CSNK2A2, P2RY6, CTC-421K24.1, RRM2, KCNC3, BAZ2A, SCAF4, ZCCHC14, POLR2KP1, UPF3A, TAF4, RP11-697E2.7, USP14, EPHB2, TET3, COPS7B, ATAT1, CTD-2010I16.1, RFC5, RP11-567G24.1,
JTBP1, SLC25A44, ALG8, GPR179, ZC4H2, EPX, LRRC4, CTTNBP2, CREBBP, UBIAD1, SYT10, ARHGAP19-SLIT1, ACTL8, CELF1, GGT3P, RP11-107F6.4, HEY1, SETP10, CIT, ALX1, GPR75, KANSL2, HMGXB4, TP53I11, PCDH7,
FAM193A, RNF34, CRIPAK, SRRM4, PPP1R10, KRT18, PRIM1, NEMP1, PABPC1P1, RPS6P25, STK35, GGA2, DCDC2B, E2F8, TPM1, JAG1, SRSF3, COL2A1, SPPL3, WIPF3, TBP, RUNX1T1, CHST11, FAM222B, SDK2,
PHAF1, TMBIM6, ANKRD11, SNAP29, BTBD18, RP11-201O14.1, USP36, USP7, RP11-490K7.4, PHC1P1, ZSCAN25, FSHR, LEF1, C5orf22, HEATR6, PLPPR4, TMEM14B, GPATCH8, RNF4, RPS3AP34, PPRC1, PRPF8, RHOA, STOX1, PBX3,
BMPER, KCNA1, ZNF689, POLR3B, NR2C1, TRIB1, SIMC1, UTP4, EIF4G2, PRPS1P2, HIC2, ZNF746, LSM12, CREB3L2, RIOK1, RP11-278C7.1, TSSK4, DPY19L2P5, ZBTB49, POGK, ATP1B2, ZNF532, CTNND1, CTD-2369P2.12, AL590762.6,
AC004893.10, PRICKLE1, MAK, SPATA46, ST8SIA2, H2AC16, MTND2P40, SRSF6, ZNF362, AMER3, BCL7A, RPL36AP15, RP11-820K3.4, ASF1A, SMC1A, ENO1P2, SERTAD2, DUSP12, ZSWIM6, RP11-427P5.3, HNRNPH3, PDSS1, UNK, TMEM198B, RAD54L2,
UBE2V1, UBE2G1, UBE2R2, ISL1, TCF7L2, NCCRP1, PNN, AACSP1, CBX5, TDRP, ALDH7A1, RFXAP, CCNI, MSI1, DDX55, CYP2F2P, POLE, CFAP298, PBX1, ASS1P12, RP11-694I15.7, CCDC97, EIF4EBP2, PSPC1, APEX1,
CRKL, PKP2, POTEI, HNRNPD, RP11-792A8.3, IRS1, XPO7, NCOA5, THRAP3, URB2, RBM28, CLK2, ZNRF3, PIGU, CREG1, ELOF1, NPAS4, AHCYL1, TCERG1, PRKAB1, FOXJ3, EWSR1, KHDRBS1, VAC14, RPS2P41
